Organism: Homo sapiens
Source: Rat Genome Database disease ontology annotations
Evidence codes: IAGP association of genotype and phenotype; ISO sequence orthology

Genes annotated directly (4):
- DRD1 (dopamine receptor D1): ISO PMID:21527662
- DYNC2H1 (dynein cytoplasmic 2 heavy chain 1): IAGP from ClinVar PMID:19442771
- RAB5C (RAB5C, member RAS oncogene family): IAGP from ClinVar PMID:25741868
- TGFB1 (transforming growth factor beta 1): susceptibility, IAGP PMID:20172396

Disease: tracheal stenosis
A pathological narrowing of the TRACHEA.
Identifier: DOID:3227
Synonyms: stenosis of trachea; Tracheal Stenoses
Parent terms: is a tracheal disease
